Gene list: abnormal perineum morphology
Species: Mus musculus (genes given as human orthologs)
Database: Harmonizome dataset MPO Gene-Phenotype Associations
Description: any structural anomaly of the area between the genital organs and the anus that lies beneath the pelvic diaphragm (Mammalian Phenotype Ontology, MP_0003315)
Link: http://www.informatics.jax.org/searches/Phat.cgi?id=MP:0003315
Set type: phenotype
Association: gene-phenotype associations from phenotyping studies of knockout mice
Measurement: association by various assays depending on phenotype

Genes (22):
- HOXA13 (homeobox A13)
- FGFR2 (fibroblast growth factor receptor 2)
- LHCGR (luteinizing hormone/choriogonadotropin receptor)
- GNRH1 (gonadotropin releasing hormone 1)
- FOXP3 (forkhead box P3)
- GATA5 (GATA binding protein 5)
- HOXA10 (homeobox A10)
- EFNB2 (ephrin B2)
- LHFPL2 (LHFPL tetraspan subfamily member 2)
- FKBP4 (FKBP prolyl isomerase 4)
- SALL4 (spalt like transcription factor 4)
- DHH (desert hedgehog signaling molecule)
- GPC3 (glypican 3)
- EPHB2 (EPH receptor B2)
- KISS1R (KISS1 receptor)
- SFN (stratifin)
- PLAU (plasminogen activator, urokinase)
- KISS1 (KiSS-1 metastasis suppressor)
- NHLH2 (nescient helix-loop-helix 2)
- AR (androgen receptor)
- FREM1 (FRAS1 related extracellular matrix 1)
- GNRHR (gonadotropin releasing hormone receptor)
